# protein deglycase activity

Organism: Bos taurus
Source: Gene Ontology annotations
Aspect: molecular function
Evidence codes: ISS sequence or structural similarity

Catalysis of the removal of a sugar or dicarbonyl from a glycated L-arginine, L-lysine or L-cysteine residue within proteins that have been attacked and modified by glyoxal or 2-oxopropanal.

Genes annotated directly (1):
- PARK7 (Parkinsonism associated deglycase): enables, ISS

Shown not to apply (1):
- PARK7 : enables, ISS

Identifier: GO:0036524
Synonyms: glyoxylase III
Parent terms: is a hydrolase activity, acting on carbon-nitrogen (but not peptide) bonds, in linear amides; is a catalytic activity, acting on a protein
